Organism: Homo sapiens
Source: Enrichr library Rummagene kinases
Set type: gene sets mined from supplementary tables of open-access papers
Resource: https://rummagene.com/

Genes (37):
NUMA1 NUP214 NUP98 NUTM1 OLIG2 OMD PAFAH1B2 PALB2 PAX3 PAX5 PAX7 PAX8 PBRM1 PBX1 PCM1 PCSK7 PDE4DIP PDGFB PDGFRA PDGFRB PER1 PHOX2B PICALM PIK3CA PIK3R1
PIM1 PLAG1 PML PMS1 PMS2 POU2AF1 POU5F1 POU5F1B PPARG PPP2R1A PRRX1 SEPTIN5

Set: PMC3470785-NIHMS377161-supplement-7.pdf-8-NTRK3 NTRK3
Study: PMC3470785
